Ovol1 (ovo like zinc finger 1)
Mus musculus, DoRothEA, low-confidence levels D and E

Confidence scale: A (highest, curated) to E (lowest, predicted from motifs or co-expression)

Confidence E, positive mode of regulation (857):
1110004F10Rik 2200002D01Rik 2610528J11Rik AA986860 Aarsd1 Aass Abhd4 Abi3bp Acbd4 Acer2 Acp3 Actrt1 Adamtsl1 Adgrf1 Adh7 Agr2 AI661453 Aicda Ak3 Aldh3b2 Aldh3b3 Alkbh8 Alox12b Amer1 Amn
Ankrd22 Ano9 Anxa8 Ap1m2 Aqp3 Aqp5 Araf Arhgap15 Arhgap19 Arhgap27 Arhgap40 Arhgap44 Arhgap6 Arid1a Arl2 Asb15 Ascc1 Atm Atoh1 Atp10d Atp12a Atp1a3 Atp2a1 Atp2a2 Atp2c2
Atp6ap1l Atp6v0a4 AY761185 B3galt5 B3gnt3 B4galnt3 Baiap2l1 Barx2 BC055324 Bcl2l10 Bcl2l14 Bcl3 Bdh1 Bfsp1 Bicdl2 Bik Blnk Bmal1 Bnipl Borcs8 Brca2 Brd2 Brwd1 Bspry C030006K11Rik
Ca12 Cab39l Cables1 Calm4 Calm5 Calml3 Camk2a Camsap3 Casp14 Cblc Ccdc112 Ccdc120 Ccdc187 Ccdc77 Ccdc80 Ccdc81 Ccdc88a Ccnl2 Ccno Cct5 Cct7 Cd164l2 Cd33 Cdc42bpg Cdcp1
Cdh1 Cds1 Ceacam1 Ceacam10 Ceacam2 Cebpa Celsr1 Cep162 Cep170 Cep89 Cers3 Cfap410 Cgn Chp2 Chrm3 Chst10 Ciao2a Cib1 Cklf Ckmt1 Clca2 Clca4a Clca4b Clcn6 Cldn12
Cldn23 Cldn4 Clic3 Clint1 Clp1 Cmtm1 Cnfn Cnksr1 Cnot2 Cnot6l Coch Col17a1 Col5a2 Coq10b Coro2a Coxfa4l3 Cpne4 Cpne6 Cracd Crb3 Crisp4 Crlf2 Crnn Crybg1 Crybg2
Cs Csl Cst6 Csta1 Csta2 Csta3 Cstdc4 Cstdc5 Cstdc6 Cth Ctnna2 Cubn Cul2 Cwc27 Cwh43 Cxadr Cxcl17 Cyld Cyp27b1 Cyp2a12 Cyp2a22 Cyp2c55 Cyp2j13 Cyp2j9 Cyp4f39
Cysrt1 D930020B18Rik Dag1 Dapl1 Dcdc2a Ddhd2 Def6 Defa17 Defa2 Defa20 Defa21 Defa22 Defa23 Defa24 Defa25 Defa26 Defa27 Defa28 Defa29 Defa3 Defa30 Defa31 Defa32 Defa33 Defa34
Defa35 Defa36 Defa37 Defa38 Defa39 Defa40 Defa41 Defa42 Defa43 Defa5 Degs2 Dennd1c Derl3 Dgkh Dlgap5 Dlx3 Dmkn Dnaaf19 Dnajc13 Dnhd1 Dnttip1 Dock8 Dolk Dsc1 Dsg1a
Dsg1b Dsg1c Dsg3 Dsp Dstn Dusp14 Ecpas Edaradd Efcab5 Efna3 Efna4 Ehf Elf3 Elmo3 Eml2 Epb41l3 Epcam Epha1 Epha2 Ephx3 Epn2 Epn3 Eps8l1 Eps8l2 Erbb2
Espl1 Espn Esr2 Esrp1 Esrp2 Esyt2 Evc Evpl Exoc3l2 Exoc6 Exph5 F2rl1 Fa2h Fam110a Fam110c Fam149b Fam25a Fam3b Fam3d Fank1 Fat2 Fblim1 Fbxl16 Fbxl2 Fbxw13
Fbxw14 Fbxw15 Fbxw16 Fbxw18 Fbxw19 Fbxw20 Fbxw21 Fbxw22 Fbxw24 Fbxw25 Fbxw26 Fbxw27 Fbxw28 Fermt2 Ferry3 Fgfbp1 Fgfr3 Fgl1 Fhdc1 Folr1 Foxa1 Foxb1 Foxj2 Foxn1 Fpr1
Fxyd3 Gale Galnt3 Gatb Gch1 Gcnt3 Get1 Ggt6 Gjb2 Gjb3 Gjb5 Gjb6 Gjc1 Gk2 Gkap1 Glg1 Glt8d1 Gltp Gngt1 Gnl2 Gnmt Golt1a Gon4l Gpat2 Gpbp1
Gpr143 Gpr15lg Gpr85 Gpr87 Gprin2 Gpx2 Grb7 Grhl1 Grhl2 Grhl3 Gyg1 Gys2 Hdac7 Heph Hes2 Hibadh Hic1 Hmga1 Hmga1b Hmgcl Hmgcs2 Hnf1b Hnf4a Hnf4g Hnrnpl
Hnrnpm Hook1 Hsd11b2 Ide Iffo1 Igsf9 Il11ra1 Il11ra2 Il1a Il1f9 Il1rn Il22ra1 Ildr1 Inava Incenp Ing4 Ints6l Iqank1 Irf6 Irx5 Isx Itga9 Itprid1 Jazf1 Jup
Kash5 Kcnd2 Kdf1 Kdm4d Kif2a Kif3a Kif6 Klc3 Klf5 Klhl2 Klk1 Klk11 Klk12 Klk13 Klk1b1 Klk1b11 Klk1b16 Klk1b21 Klk1b22 Klk1b24 Klk1b26 Klk1b27 Klk1b3 Klk1b4 Klk1b5
Klk1b8 Klk1b9 Klk5 Klk7 Klk8 Kplce Kprp Krt15 Krt16 Krt17 Krt19 Krt23 Krt5 Krt6a Krt6b Krt75 Krt78 Krt80 Krtap10-10 Krtap10-4 Krtap12-1 Krtap5-2 Krtcap3 Krtdap Ktn1
Lad1 Lamb3 Large2 Las1l Lats2 Lce1e Lce1g Lemd1 Leprotl1 Lgals7 Lhx8 Lima1 Lims1 Liph Lipi Lipm Llgl2 Lmx1a Lonrf1 Lrfn5 Lrp4 Lrrc1 Lrrc2 Lrrc31 Lrtm1
Ly6d Ly6g6c Lypd3 Lypd6b Lyplal1 Lyst Mab21l4 Macc1 Macrod2 Maged1 Mal2 Mall Map1lc3b Map3k9 Map7 Mapk13 Marveld2 Marveld3 Matn4 Mc3r Mfsd6l Misp3 Mnx1 Mplkip Mpzl3
Mreg Mroh2a Mrpl15 Mrps31 Mst1r Mt4 Mthfr Mtpap Muc15 Mycl Myh14 Myo5b Myrip N4bp3 Ncald Nccrp1 Nckap5l Ncoa3 Ncoa5 Ncoa6 Ndufaf2 Nectin4 Nell2 Nfam1 Nfatc3
Nfe2l3 Ngrn Nherf1 Nipal1 Nipal4 Nisch Nkpd1 Nlrp2 Nme9 Nmu Nphp4 Nprl3 Nt5c1b Nuak2 Nup188 Nup54 Nxn Ocln Or10am5 Or1b1 Or52b6 Or52n2 Or52n2b Or52n2c Or52r1
Or52r1b Or52r1c Or6c217 Or6c70 Or7c70 Or8k1 Osbp2 Otop2 Otop3 Ovol2 Oxnad1 P2ry2 Pabpc5 Padi1 Padi3 Pak6 Pamr1 Paqr5 Parg Pate3 Pcdha11 Pcdha4 Pcm1 Pcnx1 Pcsk9
Pde1a Pde3b Pdlim5 Pdzk1ip1 Per2 Pfkfb4 Pglyrp4 Phlda2 Phldb3 Pip4k2b Pitx1 Pkd1l1 Pkd2 Pklr Pkp1 Pkp3 Pkp4 Pla2g3 Pla2g4d Pla2g4f Plac8 Plac9 Plek2 Plekhg6 Pls1
Pls3 Plxnb2 Pof1b Poglut3 Polk Polr2b Polrmt Por Pou2f3 Pparg Ppp1r13l Ppp1r14c Ppp2r1b Ppp2r2c Pradc1 Prkcq Prlr Prmt3 Prom2 Prr15l Prrg2 Prrt3 Prss1 Prss16 Prss2
Prss22 Prss3 Prss8 Psma1 Psmd2 Ptk6 Ptprd Pttg1 Qtgal Rab11fip4 Rab25 Rab26 Rab31 Rab33a Rabepk Rad51ap1 Rad52 Rap1gap Rapgefl1 Rasal1 Rasgrf1 Rassf7 Rbbp8nl Rbm26 Rbm4
Rbm47 Rdh12 Rdh8 Reep4 Rere Rhcg Rhov Rnaseh2b Rnf128 Rnf222 Rnf223 Rnf40 Rnf8 Rpl14 Rpl7l1 Rttn Rundc1 Rusc1 S100a14 S100a16 Sack1a Sack1b Sack1c Sack1e Sack1f
Sack1g Sack1h Samd10 Samd9l Samsn1 Sap25 Sapcd2 Sbsn Scel Scmh1 Scn8a Scnn1g Sdc1 Sdcbp2 Sdk1 Sema6d Senp6 Serinc2 Serpinb12 Serpinb13 Serpinb2 Serpinb3a Serpinb3b Serpinb3c Serpinb3d
Serpinb5 Sertad1 Sfn Sh3bp2 Sh3kbp1 Sh3rf2 Shf Shq1 Siah2 Siglece Siglecf Siglech Sirt3 Slamf6 Slc10a6 Slc12a6 Slc12a8 Slc24a5 Slc25a10 Slc27a2 Slc35h1 Slc39a12 Slc39a2 Slc5a1 Slc6a4
Slc7a2 Slirp Slit1 Slurp1 Smim22 Smpdl3b Smurf2 Snai2 Sorbs1 Sostdc1 Sowahb Sox15 Sox21 Sox6 Sp6 Sp7 Sp8 Spaca4 Spaca5 Spag5 Spag6l Spdef Spdya Sphk2 Spink5
Spink7 Spint1 Spint2 Spock2 Sprr3 Sptbn2 Srebf1 Ssx2ip St13 St14 St18 Stap2 Stfa1 Stfa2 Stfa2l1 Stfa3 Ston1 Stxbp2 Sult2b1 Sult4a1 Syde1 Syt8 Sytl1 Tacstd2 Taf15
Tank Tceanc Tecr Tex101 Tfec Tfg Tg Tgfa Tgm3 Thap1 Tie1 Tjp3 Tlcd1 Tln1 Tmc4 Tmc5 Tmem125 Tmem171 Tmem184a Tmem238l Tmem40 Tmem45b Tmem63c Tmem74bos Tmprss11d
Tmprss11e Tmprss13 Tmprss2 Tmprss4 Tns4 Tprn Tpte Trabd Traf4 Trappc9 Trim16 Trim29 Trim36 Trim55 Tro Trp63 Trpv1 Try10 Try4 Try5 Ttc19 Ttc22 Ttc27 Ttc39a Ttn
Ttyh1 Tubgcp5 Tuft1 Txndc17 Txnrd1 Ubqln2 Ubr4 Ubxn4 Ubxn7 Ugt1a10 Ugt1a8 Ugt1a9 Ugt2a1 Ulbp1 Unc93a Unc93a2 Uprt Usp33 Usp43 Usp46 Usp47 Vamp8 Vav1 Vav3 Vcl
Vgll4 Wdr27 Wdr35 Wdr62 Wfdc3 Wnk4 Wnt7b Wwc1 Xirp2 Xk Ythdf1 Ywhae Zbtb7c Zdhhc15 Zfp182 Zfp296 Zfp36 Zfp457 Zfp523 Zfp553 Zfp595 Zfp661 Zfp738 Zfp750 Zfp764
Zfp764l1 Zfp953 Zkscan1 Zmynd11 Zmynd8 Znrd2 Zzz3
